Organism: Homo sapiens
Source: MSigDB 2026.2.Hs, GO biological process

Members (8):
ARL6IP1, ATL1, ATL3, RTN3, RTN2, RTN1, RTN4, ATL2

Gene set: GOBP_ENDOPLASMIC_RETICULUM_TUBULAR_NETWORK_MEMBRANE_ORGANIZATION
endoplasmic reticulum tubular network membrane organization
Exact source: GO:1990809
